RETNLB (Homo sapiens): relations recorded in curated interaction databases

RETNLB interacts with CNTNAP3 (BioGRID) [PMID 33961781]; CRY1 (BioGRID) [PMID 33961781]; EMILIN2 (BioGRID) [PMID 33961781]; HSPA5 (BioGRID) [PMID 33961781]; LONP2 (BioGRID) [PMID 33961781]; LTBP1 (BioGRID) [PMID 33961781]; MICA (BioGRID) [PMID 33961781]; NEURL4 (BioGRID) [PMID 33961781]; PLXNA2 (BioGRID) [PMID 33961781]; RAB27A (BioGRID) [PMID 33961781]; SMOC1 (BioGRID) [PMID 33961781]; SULF1 (BioGRID) [PMID 33961781]; TGFB1 (BioGRID) [PMID 33961781]; VHL (BioGRID) [PMID 33961781]; WDR54 (BioGRID) [PMID 33961781].